regulation of microtubule motor activity (GO:2000574)
Drosophila melanogaster, FlyEnrichr library GO Biological Process GeneRIF Predicted zscore

Set type: genes predicted for the term from their co-expression with genes already linked to it

Genes (14):
Klp67A, ball, Incenp, pav, emb, Klp61F, Spc105R, Myb, sti, scny, Cap-D2, snama, Sym, Iswi
